# Metaphyseal spurs

Organism: Homo sapiens
Source: Human Phenotype Ontology gene annotations

Bony outgrowths that extend laterally from the margin of the metaphysis.

Genes with this phenotype in their diseases (8):
- MATN3 (matrilin 3): spondyloepimetaphyseal dysplasia, matrilin-3 type (OMIM:608728)
- DLK1 (delta like non-canonical Notch ligand 1): Kagami-Ogata syndrome due to paternal uniparental disomy of chromosome 14 (ORPHA:96334, occasional)
- ATP7A (ATPase copper transporting alpha): Menkes disease (OMIM:309400)
- TRPV6 (transient receptor potential cation channel subfamily V member 6): hyperparathyroidism, transient neonatal (OMIM:618188, 1/6)
- MEG3 (maternally expressed 3): Kagami-Ogata syndrome due to paternal uniparental disomy of chromosome 14 (ORPHA:96334, occasional)
- RTL1 (retrotransposon Gag like 1): Kagami-Ogata syndrome due to paternal uniparental disomy of chromosome 14 (ORPHA:96334, occasional)
- DYNC2H1 (dynein cytoplasmic 2 heavy chain 1): asphyxiating thoracic dystrophy 3 (OMIM:613091)
- PCYT1A (phosphate cytidylyltransferase 1A, choline): Spondylometaphyseal dysplasia-cone-rod dystrophy syndrome (ORPHA:85167, very frequent)

Further genes annotated to more specific terms (1):
TRAPPC2

Identifier: HP:0005054
Parent terms: is a Abnormal metaphysis morphology
Child terms with annotated genes: Spurred metaphyses of the upper limbs (1)
